Organism: Rattus norvegicus
Source: Gene Ontology annotations
Aspect: cellular component
Evidence codes: ISO sequence orthology

Genes annotated directly (1):
- Ppcdc: part of, ISO

GO term: phosphopantothenoylcysteine decarboxylase complex
A protein complex that catalyzes decarboxylation of 4'-phosphopantothenoylcysteine to yield 4'-phosphopantetheine; this is the third step in the biosynthesis of Coenzyme A. The complex is homotrimeric in many eukaryotes, but is a heterotrimer in Saccharomyces.
Identifier: GO:0071513
Parent terms: is a catalytic complex; part of cytoplasm
